# PMC2784807__F5

Organism: Homo sapiens
Source: Harmonizome dataset PFOCR Pathway Figure Associations 2023
Set type: pathway

Ingenuity Pathway Analysis® network depicting relationships among genes involved in immune and metabolic responses due to IMI with Streptococcus uberis (Pathway Figure Optical Character Recognition, )

Genes (13):
- PLAU (plasminogen activator, urokinase)
- GPAM (glycerol-3-phosphate acyltransferase, mitochondrial)
- PLAUR (plasminogen activator, urokinase receptor)
- SCD (stearoyl-CoA desaturase)
- LTF (lactotransferrin)
- SOD1 (superoxide dismutase 1)
- SELP (selectin P)
- CD14 (CD14 molecule)
- FOS (Fos proto-oncogene, AP-1 transcription factor subunit)
- LPIN1 (lipin 1)
- BCL3 (BCL3 transcription coactivator)
- LPL (lipoprotein lipase)
- CD36 (CD36 molecule (CD36 blood group))

Study: PMC2784807
Link: https://pfocr.wikipathways.org/figures/PMC2784807__F5.html
